Transcription factor: ZSCAN25 (zinc finger and SCAN domain containing 25)
Species: Homo sapiens
Database: ChEA3 tissue library, urinary
Content: genes co-expressed with the factor in samples of this tissue

Co-expressed genes (300):
RBM28, LINC02210, SMYD4, ZNF8, ZNF483, ZNF70, FAM186B, C20orf144, MTPAP, MAPKAPK5, PROSER3, TOR1AIP2, AP5S1, NRDE2, IBA57, IRGQ, PSMG4, HINFP, ZNF557, TCEANC2, RDH13, CRCP, LA16C-431H6.6, POLR2J3, SLFNL1,
EXOSC6, NEU3, STAG3L5P, ZBTB25, BTBD18, NUP42, ZNF169, QTRT2, SPATA21, ZNF445, ZNF382, KCNJ14, ELMOD3, TLCD2, PTCD1, NUDT19, BCAS4, PGS1, ANKLE2, TSLIG3C, SPIRE2, HCAR1, GK5, NOL9, AOC2,
ZNF587, ZNF766, PDCD6IPP2, PDE12, SLC35E1, TAF8, AGO3, GOSR1, ZNF716, TSSK4, HSH2D, GFI1B, ATP6V0A2, ZNF829, CPSF2, SANBR, UMPS, SH2D3A, SLC60A2, DFFB, CACNA1A, TRIM72, STKLD1, TUBGCP4, ARIH1,
TYW5, LRIG2, MSS51, RAD51D, KLHDC4, ZKSCAN5, ZNF530, ZBTB8B, HEMK1, ZNF431, PBOV1, TRIM41, ZNF230, FAAP24, OPA3, CABP4, PANO1, POM121L7P, ZNF714, EP400P1, FLJ42102, FBXW2, THAP6, AL353898.1, RP11-192M23.1,
TCEANC, MORN3, FBXL18, TAS2R3, HIF1AN, ZBTB3, ZNF264, NT5DC3, TRIM73, WDR55, MDS2, DNAH2, MTBP, CATSPER2, CTD-2522E6.4, FUT1, FAM227A, NPLOC4, RP11-444E17.6, RP11-570L14.1, ZNF283, CHST12, RP11-63K6.1, ZNF17, MRPL42,
PUS1, ZNF619, KIF18B, TMEM67, SPRYD4, CXorf38, ZSCAN22, PANK2, LYRM7, RPL10AP1, EMC3-AS1, MTO1, COG8, AMD1P4, IZUMO1, ZNF234, ZNF419, SMG1P7, DUSP28, KCNA7, PCBD2, CTD-2547L16.3, ABC7-42404400C24.1, CYP3A43, COX6B2,
ETF1P2, C2CD3, AC074019.2, ADGRD2, MDM4, EPHA10, FEM1A, AACS, HAUS3, ZNF584, ZNF549, TRAPPC2, ZNF707, SLC35G6, FERRY3, RPP14, MED28, XPNPEP3, FBXL20, FLCN, HSPA8P3, RP11-430C7.2, EXOSC2, ZNF90P3, TBC1D27P,
P2RX5-TAX1BP3, ZNF674, NOM1, FCF1, PIGL, SCAND2P, AC111200.2, CA5A, PLPP2, ZNF623, ZNF789, METTL2B, TNFRSF9, DNAJC24, BCL2L14, TAS2R4, TVP23C, AP4S1, CRX, ZNF383, RP13-130D24.1, PTGES3L, ZNF639, RPS6KA5, SLC5A5,
FCAR, SRMP2, RBM33, MRPS17P1, ART3, LBHD1, ABCB9, CCDC142, ZNF713, MS4A4E, BTN2A3P, VTI1A, TSPAN10, ARL17B, ZNF7, ZNF620, ZBTB12BP, ESCO1, SPRED3, NCBP3, FAM221A, GABPB2, HERC4, GEMIN6, ZNF273,
OR1AB1P, ZNF774, RP5-859M6.1, POMK, SAR1B, OPRD1, ECT2L, PROX2, CTD-3006G17.2, PCSK7, ORAI2, SF3B3, ZBTB8A, C17orf75, RP11-226E21.4, PSPN, RNFT2, CBFA2T2, XRCC2, GMEB1, RILPL1, ODCP, RP11-266I3.1, SPDYE2, A1BG,
AC073551.1, AP1M1, SLC35E3, SNIP1, IZUMO2, METTL21A, SCO1, RAD51C, DZANK1, ZNF850, RP11-1016B18.1, ZNF891, RP11-687F6.4, AP006285.1, AP006285.2, RP3-522J7.5, CASP16P, CATSPERD, GP6, STMND1, LRRC37A9P, CEP76, C1orf167, C2orf81, CEP43,
METTL16, SLC52A1, UBAP1L, NTAN1, PLA2G2C, KANSL1, CENPL, BMPR1A, RPL7AP2, TMEM192, ZNF329, RP11-586D19.1, ZNF568, GPN2, CASP2, WDR73, TTYH1, NBR2, DNAJC14, SUZ12P1, PAAF1, C5AR2, ZNF429, CYB561A3, KRT8P29
